GO term: cytoplasmic translation
Species: Aspergillus nidulans FGSC A4
Database: Gene Ontology annotations
Description: The chemical reactions and pathways resulting in the formation of a protein in the cytoplasm. This is a ribosome-mediated process in which the information in messenger RNA (mRNA) is used to specify the sequence of amino acids in the protein.
Identifier: GO:0002181
Parent terms: is a translation
Child terms with annotated genes: cytoplasmic translational elongation (10); cytoplasmic translational initiation (28); cytoplasmic translational termination (3)
Aspect: biological process
Evidence codes: IBA biological aspect of ancestor; IEA electronic annotation

Genes annotated directly: involved in, IEA (5):
ANIA_01751, ANIA_04087, ANIA_04530, ANIA_04794, ANIA_06700

Genes annotated directly: involved in, IBA; IEA (5):
ANIA_02244 ANIA_02734 ANIA_04080 ANIA_04616 ANIA_06922

Genes annotated directly: involved in, IBA (25):
- AN4452-2
- ANIA_00278 (60S ribosomal protein eL29)
- ANIA_00433 (60S ribosomal protein eL20)
- ANIA_00445 (ribosomal 60S subunit protein L15)
- ANIA_00465 (40S ribosomal protein eS8)
- ANIA_00570 (60S ribosomal uL24 domain-containing protein)
- ANIA_01166 (60S ribosomal protein eL6)
- ANIA_02275 (60S ribosomal protein uL2)
- ANIA_02301 (eL39 family ribosomal protein)
- ANIA_02980 (60S ribosomal protein eL33)
- ANIA_05014 (60S ribosomal protein eL22)
- ANIA_05800 (60S ribosomal protein eL18)
- ANIA_06181 (60S ribosomal protein eL42)
- ANIA_08704 (60S ribosomal protein eL24)
- ANIA_08867 (serine--tRNA ligase SES1)
- ANIA_09097 (40S ribosomal protein eS24)
- ANIA_09465 (60S ribosomal protein uL6)
- ANIA_10681 (60S ribosomal protein eL31)
- ANIA_11227 (uncharacterized protein)
- ANIA_11411 (40S ribosomal protein uS14)
- ANIA_11419 (60S ribosomal protein eL38)
- rpl17 (60S ribosomal protein uL22)
- rpp1 (ribosomal protein P1)
- rps0 (40S ribosomal protein uS2)
- rps21 (40S ribosomal protein eS21)

Further genes annotated to more specific terms (39):
AN1270, AN3055, AN4259, AN5954, AN7540, ANIA_00167, ANIA_00978, ANIA_01344, ANIA_02063, ANIA_02080, ANIA_02992, ANIA_03156, ANIA_04015, ANIA_04470, ANIA_05721, ANIA_06067, ANIA_06864, ANIA_07350, ANIA_07736, ANIA_08853, ANIA_09437, ANIA_10068, ANIA_10139, ANIA_10175, ANIA_10182,
ANIA_10459, ANIA_10769, aspf8, cpcB, ded1, hcr1, int6, nip1, prt1, tif1, tif32, tif34, tif35, tma22
